# NEUROG3 (neurogenin 3)

Organism: Homo sapiens
Source: ChEA3 tissue library, breast
Content: genes co-expressed with the factor in samples of this tissue

Co-expressed genes (300):
CTC-507E12.1, RP11-351E7.2, MTHFD2P3, IGKV1OR2-2, PKD2L1, GDPD2, FAM90A15, NDUFB5P1, NUP58P1, RP11-294C11.3, RPS11P1, PRSS48, AC093063.2, RPL7P41, RP11-690C23.4, C1QTNF4, MYT1, SSX19P, CEACAM18, TBC1D28, RP11-333E13.4, NPSR1, VN1R5, AC006427.2, BMP8A,
KBTBD13, PPATP2, RP11-398A8.1, VN2R9P, RP11-135M8__A.1, PANK2, OPN5, RP4-735N21.1, AC007115.3, RP11-529A4.9, MMD2, KRT73, SS18L2P2, PHB2P1, RP11-448G4.2, AC004840.8, OR5AQ1P, RP11-62L10.1, RP11-166J5.1, GU182353.1, RP11-863N1.4, ROBO2P1, RP4-738P15.4, SUMO2P4, RP11-15D14.1,
ZNF646P1, RSPH6A, EIF4EBP2P1, RP11-313I2.7, VWCE, CTD-3020H12.3, RP11-371E8.2, LL22NC03-30E12.10, RBBP4P3, CTB-60E11.11, WT1, KB-1410C5.1, AC073387.2, XXBAC-BCX105G6.11, TMA16P2, ERICH6B, RP11-69I13.1, RASA4CP, PLA2G4E, RP11-529P9.1, RP11-267C16.2, OR5BR1P, RP3-495O10.1, TMEM151A, CTB-23I7.1,
OR7E43P, RP11-1365D11.1, MAST3, KRT18P12, CXCL1P1, RRM2P4, FAM170B, IGLV3-4, RPL23AP44, RP11-68L18.2, DNM1P38, CTSL3P, RP11-63K6.5, HSD3BP3, MOB2, LL22NC03-30E12.11, RP11-49P4.7, RP11-317F20.2, ATP5MFP3, RP11-322L17.1, TMCO2, HMGB3P17, SIRT2, CYCSP12, HNRNPA1P55,
RP11-358N4.6, RP11-485C11.1, GS1-115M3.4, UMODL1, AC006994.3, GRIFIN, KRT8P21, MTND5P4, OR13C1P, RP11-454K7.2, RP11-305A4.5, RPL17P49, ELF4, AP000859.4, EIF4EBP2P2, XXBAC-BPG637J10.3, GRXCR2, OR3A5P, NOS1AP, AKAP4, IL36RN, RPL18AP2, RP11-63E16.1, PPP1R26P2, KCNB1,
LLNLF-18A12.1, RP11-210L7.1, NKX2-1, RP11-759A9.2, DRAXINP1, RPL35AP22, RP11-397J20.1, OR3A4P, RP11-451F20.1, RP11-831F12.3, SPMIP2, RBISP1, SLC22A6, NRIP2, ATE1OSP, RP11-708L7.7, RP11-588D3.1, OR11H12, RETNLB, RP1-95L4.2, CRPP1, TAS2R63P, UBTFL10, GLB1L3, FXYD4,
OSCP1, RP11-432M8.11, RP11-279O22.1, RP11-323C15.1, SLC22A16, RP1-169P22.2, COMMD4, RP11-666A1.4, CTD-2375G15.1, GNRH2, RP1-276J11.2, RP11-14I17.1, SLC6A6P1, NXNP1, CCL27, RP11-475I24.7, RP11-44K6.5, RPL5P5, VN1R33P, IL38, RP11-310K10.1, KRT36, PRAMEF20, MTCO2P25, CBLL2,
ZNF519P1, ATP6V0CP2, PIGCP2, RP11-294C11.9, OR4Q1P, ST13P20, PRR34, RBPJL, HDAC1P1, RP11-778D9.9, WBP1LP1, SOHLH1, FNTAP2, TAS2R15P, HCG4, RP1-253B10.2, RP3-497J21.1, RP11-359P18.6, FTH1P24, HNRNPA1P18, PRAMEF33, HSPD1P8, RPL23AP2, OR4N3P, PGPEP1L,
RP11-169K17.2, RP11-344N17.9, RP11-706O15.8, WRAP73, RP11-220H4.2, OR11J2P, RP5-1106E3.1, AC138472.4, MTND5P7, TMEM61, CTD-2014B16.1, USP9YP3, RP11-77H9.1, OTOP2, ETDB, RP11-366M4.8, RPSAP68, RPSAP39, NF1P11, RP11-804M7.1, FBXO24, SNRPGP20, COX18, KCNK9, DNAH10OS,
RBM23, RP11-432M24.4, FAM180B, ZNF859P, IGHVIII-5-2, VWA5B1, HSPD1P1, BMP6P1, HMGB1P28, OR8F1P, CLN8, CRYBB2, RP11-151G12.2, BSNDP1, ZNF431, CT45A2, SLC39A12, ZP1, AKR1C8, RP11-63A23.2, RP11-350E12.4, ALPI, B3GAT1, RP11-131M6.1, RP11-609L3.2,
RBM28, CYP4F44P, NLRP8, RP11-359P18.7, SLAMF6, LAG3, RP11-74K11.1, SPATA31D5P, RP11-448N11.2, RP11-368M16.7, RP11-65B23.5, RP11-570L14.1, DNAJC19P4, LINS1, KLC3, HYDIN, RP11-395E19.4, CCDC172, RP11-1023L17.2, TMIGD3, ST13P19, RP5-967N21.2, MTATP6P30, CALCP, AC010492.5,
GLB1L2, XXYAC-YM21GA2.1, RP11-403P14.1, RP11-89K18.1, SLC35F1, ITFG2, RP11-459O16.7, IGKV2-18, UBE2NP1, AKR1B10P2, MTCYBP5, RP11-290I21.2, RP11-386G11.11, RPS26P24, FAM197Y2, SV2A, OR1L1, LETMD1, GRAMD4P4, ABHD17AP6, AC008132.14, EDDM3DP, FAM197Y6, ZGRF1, KCNH2
